butyryl-CoA catabolic process
Rattus norvegicus, Gene Ontology annotations

The chemical reactions a resulting in the resulting in the breakdown of butyryl-CoA.

Identifier: GO:0044580
Synonyms: butyryl-CoA catabolism
Parent terms: is a fatty-acyl-CoA catabolic process
Aspect: biological process
Evidence codes: IEA electronic annotation; ISO sequence orthology; ISS sequence or structural similarity

Genes annotated directly (3):
- Nudt19 (nudix hydrolase 19): involved in, ISS; IEA; ISO
- Nudt8 (nudix hydrolase 8): involved in, ISO
- Nudt7 (nudix hydrolase 7): involved in, ISO
